autosomal dominant intellectual developmental disorder 69
Drosophila melanogaster, Alliance of Genome Resources disease annotations

An autosomal dominant intellectual developmental disorder characterized by developmental delay with variably impaired intellectual development that has material basis in heterozygous mutation in the LMAN2L gene on chromosome 2q11.

Identifier: DOID:0061042
Synonyms: autosomal dominant mental retardation 69; MRD69
Parent terms: is a autosomal dominant intellectual developmental disorder
Evidence codes: IEA electronic annotation

Associated genes (1):
- CG5510 (uncharacterized protein): implicated via orthology, IEA based on LMAN2L (Hsa)
